# immunoglobulin transcytosis in epithelial cells mediated by polymeric immunoglobulin receptor

Organism: Homo sapiens
Source: Gene Ontology annotations
Aspect: biological process
Evidence codes: IBA biological aspect of ancestor; IDA direct assay; IEA electronic annotation; ISS sequence or structural similarity

The process of transporting polymeric IgA and polymeric IgM immunoglobulin, via transcytosis mediated by the polymeric immunoglobulin receptor (pIgR), from the basolateral surface to apical surface of an epithelial cell. At the apical surface the immunoglobulin binding portion of the pIgRis cleaved and remains bound to the transported immunoglobulin as secretory component (SC). The same process is used for the transport and excretion of IgA immune complexes to the luminal surface of the mucosa.

Genes annotated directly (2):
- RAB17 (RAB17, member RAS oncogene family): involved in, ISS; IEA
- PIGR (polymeric immunoglobulin receptor): involved in, IDA PMID:10229845; IDA PMID:22022593; IDA PMID:9379029; IBA

Identifier: GO:0002415
Synonyms: antibody transcytosis mediated by pIgR; immunoglobulin transcytosis mediated by pIgR
Parent terms: is a immunoglobulin transcytosis in epithelial cells; part of mucosal immune response
